microRNA set: NONHSAG049193
Species: Homo sapiens
Database: miEAA, NPInter precursor

microRNAs (1):
hsa-mir-320a
